GO term: positive regulation of epithelial cell proliferation
Species: Sus scrofa
Database: Gene Ontology annotations
Description: Any process that activates or increases the rate or extent of epithelial cell proliferation.
Identifier: GO:0050679
Synonyms: up regulation of epithelial cell proliferation; up-regulation of epithelial cell proliferation; upregulation of epithelial cell proliferation
Parent terms: is a positive regulation of cell population proliferation; is a regulation of epithelial cell proliferation
Regulates: positively regulates epithelial cell proliferation
Child terms with annotated genes: positive regulation of endothelial cell proliferation (43); positive regulation of keratinocyte proliferation (9); positive regulation of mammary gland epithelial cell proliferation (2); positive regulation of urothelial cell proliferation (1); positive regulation of epithelial cell proliferation involved in wound healing (5); positive regulation of epithelial cell proliferation involved in lung morphogenesis (1); positive regulation of type B pancreatic cell proliferation (1); positive regulation of hepatocyte proliferation (3); positive regulation of lens epithelial cell proliferation (2)
Aspect: biological process
Evidence codes: IBA biological aspect of ancestor; IDA direct assay; IEA electronic annotation; ISS sequence or structural similarity

Genes annotated directly (10):
- EGFR (epidermal growth factor receptor): involved in, IBA; IEA
- RLN2 (relaxin 2): involved in, IDA PMID:16956745
- ERBB2 (erb-b2 receptor tyrosine kinase 2): involved in, IBA; IEA
- YAP1 (Yes1 associated transcriptional regulator): involved in, IBA; IEA
- FGF7 (fibroblast growth factor 7): involved in, IBA
- TGFA (transforming growth factor alpha): involved in, IEA; ISS
- MYC (MYC proto-oncogene, bHLH transcription factor): involved in, IEA; ISS
- ERBB3 (erb-b2 receptor tyrosine kinase 3): involved in, IBA
- ERBB4 (erb-b2 receptor tyrosine kinase 4): involved in, IBA
- SOX9 (SRY-box transcription factor 9): involved in, IEA; ISS

Genes annotated directly: involved in, IEA (14):
PAX2 NODAL SCAND3 KDR OSR1 C5AR1 BAD ZNF304 NME1 BMP6 PKHD1 EPGN TCF7L2 FGF10

Further genes annotated to more specific terms (59):
ADAM17 AGGF1 AGTR1 AKT3 ANG APLN APLNR CCL11 CCL26 CDC42 CDH13 CDH3 CLDN1 EGF EMC10 EXTL3 F3 FGFBP1 FGFR1 FOXE3 FZD7 GDF2 HMGB2 HMOX1 HTR2B
IL10 ITGB3 JCAD MDK MMP12 NRAS NUS1 ODAM PDGFB PIK3CD PLCG1 PLXNB3 PPP1R16B PRKCA PRKD2 PRL PTN PTPRN RTN4 SCG2 SIRT6 SOX11 SP1 STAT5A STXBP4
TGFBR1 TGM1 TINCR TNFAIP3 VEGFA WNT5A WNT7A ZNF580 ZNF703
